Set: TG(15:0/22:2(13Z,16Z)/22:1(13Z))
Species: Homo sapiens
Database: Harmonizome dataset HMDB Metabolites of Enzymes
Link: http://www.hmdb.ca/metabolites/HMDB43552
Set type: metabolite
Association: protein-metabolite associations by manual literature curation
Measurement: association by literature curation

Genes (34):
- P4HB (prolyl 4-hydroxylase subunit beta)
- APOA4 (apolipoprotein A4)
- PNPLA3 (patatin like domain 3, 1-acylglycerol-3-phosphate O-acyltransferase)
- LIPF (lipase F, gastric type)
- SLC27A1 (solute carrier family 27 member 1)
- CPT1A (carnitine palmitoyltransferase 1A)
- PLB1 (phospholipase B1)
- DGAT2 (diacylglycerol O-acyltransferase 2)
- CPT1B (carnitine palmitoyltransferase 1B)
- APOB (apolipoprotein B)
- PNLIP (pancreatic lipase)
- CETP (cholesteryl ester transfer protein)
- LIPC (lipase C, hepatic type)
- CD36 (CD36 molecule (CD36 blood group))
- APOA5 (apolipoprotein A5)
- CPT2 (carnitine palmitoyltransferase 2)
- PNLIPRP1 (pancreatic lipase related protein 1)
- DGAT1 (diacylglycerol O-acyltransferase 1)
- CES1 (carboxylesterase 1)
- LIPG (lipase G, endothelial type)
- MGLL (monoglyceride lipase)
- APOE (apolipoprotein E)
- MOGAT1 (monoacylglycerol O-acyltransferase 1)
- PNLIPRP2 (pancreatic lipase related protein 2 (gene/pseudogene))
- PNPLA4 (patatin like domain 4, phospholipase and triacylglycerol lipase)
- APOC3 (apolipoprotein C3)
- MOGAT2 (monoacylglycerol O-acyltransferase 2)
- APOA1 (apolipoprotein A1)
- MTTP (microsomal triglyceride transfer protein)
- MOGAT3 (monoacylglycerol O-acyltransferase 3)
- LIPE (lipase E, hormone sensitive type)
- CEL (carboxyl ester lipase)
- LPL (lipoprotein lipase)
- LIPA (lipase A, lysosomal acid type)
